positive regulation of urine volume
Homo sapiens, Harmonizome dataset GO Biological Process Annotations

Any process that increases the amount of urine excreted from the body over a unit of time. (Gene Ontology, GO_0035810)

Link: http://amigo.geneontology.org/amigo/term/GO:0035810
Set type: biological process
Association: gene-biological process associations from curated gene annotations
Measurement: association by literature curation

Genes (13):
BTC DRD2 EDN1 EDNRB HAS2 HYAL2 INPP5K KNG1 NPPB NPR1 NPR3 PTGER3 TFAP2B
